Organism: Rattus norvegicus
Source: Alliance of Genome Resources disease annotations
Evidence codes: IEA electronic annotation

Associated genes (1):
- F11: implicated via orthology, IEA based on F11 (Hsa), F11 (Mmu)

Disease: factor XI deficiency
A hemophilia that is characterized by deficiency of factor XI clotting factor and mild prolonged bleeding, especially of mucosal sites following trauma, and has material basis in homozygous, compound heterozygous, or heterozygous mutation of the coagulation factor XI gene of chromosome 4q35.2.
Identifier: DOID:2229
Synonyms: congenital factor XI deficiency; F11 deficiency; F11-RELATED CONDITION; factor XI deficiencies; hemophilia C; hereditary factor XI deficiency disease
Parent terms: is a autosomal genetic disease; is a hemophilia; is a hemorrhagic disease; is a Inherited Blood Coagulation Disease; is a Coagulation Protein Disorders
